Set: Globus_pallidus (part 2 of 2)
Species: Homo sapiens
Database: Enrichr library Jensen TISSUES
Set type: genes or proteins expressed in a tissue or cell type
Resource: http://tissues.jensenlab.org/

Genes, continued:
MRPL45, MRPL47, MRPL50, MRPL52, MRPL57, MRPL9, MRPS10, MRPS11, MRPS18B, MRPS23, MRPS25, MRPS26, MRPS33, MRPS5, MRTFB, MSANTD3-TMEFF1, MSI1, MSL1, MSMO1, MSRB2, MT-ND6, MT1M, MT3, MT4, MTARC1,
MTCH1, MTCH2, MTDH, MTHFD1, MTHFS, MTIF3, MTMR6, MTPN, MTREX, MTRFR, MTSS2, MTUS1, MUC19, MUC3A, MUS81, MXI1, MXRA7, MYBL2, MYC, MYCBP2, MYCBPAP, MYDGF, MYG1, MYH10, MYH14,
MYH7B, MYH9, MYL10, MYL12A, MYL12B, MYL6, MYL6B, MYLK, MYO10, MYO18B, MYO1D, MYO5B, MYO7B, MYO9A, MYO9B, MYRF, MYT1L, MZB1, NAA10, NAA20, NAA50, NAALADL2, NACC1, NADK2, NAE1,
NAP1L1, NAP1L2, NAP1L3, NAP1L4, NAPA, NAPRT, NARF, NARS1, NASP, NAT16, NAT9, NAXD, NBEA, NBEAL1, NBL1, NBR1, NCALD, NCAM1, NCAN, NCAPD3, NCAPG2, NCBP2, NCDN, NCK2, NCKAP1,
NCKIPSD, NCLN, NCOA1, NCOA4, NCOA7, NCOR2, NCSTN, NDEL1, NDFIP1, NDRG1, NDRG2, NDRG3, NDRG4, NDST1, NDUFA1, NDUFA10, NDUFA11, NDUFA12, NDUFA13, NDUFA2, NDUFA5, NDUFA8, NDUFA9, NDUFAB1, NDUFAF5,
NDUFB1, NDUFB10, NDUFB11, NDUFB2, NDUFB3, NDUFB4, NDUFB5, NDUFB6, NDUFB7, NDUFB8, NDUFB9, NDUFC1, NDUFC2, NDUFS1, NDUFS2, NDUFS3, NDUFS4, NDUFS5, NDUFS6, NDUFS8, NDUFV1, NDUFV2, NEBL, NECAB1, NECAB3,
NECAP1, NEDD1, NEDD8, NEFH, NEFM, NEIL1, NEK7, NELL2, NEUROD6, NFAM1, NFASC, NFATC4, NFE2L1, NFE2L2, NFIB, NFIC, NFKBIA, NFU1, NGRN, NHERF1, NHP2, NIBAN2, NIFK, NINL, NIPAL1,
NIPSNAP1, NISCH, NIT1, NKAP, NKIRAS2, NKTR, NLGN1, NLRP1, NLRX1, NMB, NME1-NME2, NME4, NME7, NMNAT2, NNAT, NOAZFP, NOB1, NOL3, NOL4L, NOL6, NOL7, NOL9, NOLC1, NOM1, NOMO1,
NONO, NOP10, NOP2, NOP53, NOP56, NOSIP, NOTCH2NLA, NOTCH4, NOVA1, NPDC1, NPEPL1, NPEPPS, NPHP3, NPLOC4, NPM1, NPPA, NPR1, NPRL2, NPTX1, NPTX2, NPTXR, NPY, NR2C2, NR2F1, NR3C1,
NRBP2, NRCAM, NRDC, NREP, NRGN, NRK, NRN1, NRSN2, NRXN1, NSA2, NSF, NSG2, NSMF, NSRP1, NT5C, NT5C1B, NT5C2, NT5C3B, NTRK2, NUAK1, NUBP2, NUBPL, NUCB1, NUCB2, NUCKS1,
NUCLEOLIN, NUDCD1, NUDT1, NUDT12, NUDT3, NUDT4, NUF2, NUMBL, NUP210L, NUP50, NUP93, NUPR1, NUTM2F, NXF1, NXPE1, NXPH3, NYAP2, OAS3, OAT, OAZ1, OAZ2, OCA2, OCIAD1, OCSTAMP, OFD1,
OGA, OGFR, OGT, OLA1, OLFM1, OMG, ONECUT2, OPALIN, OPCML, OPTN, OR10G7, OR52K1, OR5T3, OR8J3, ORAI3, OS9, OSBP, OSBPL1A, OSBPL8, OTUB1, OTUD6B, OVOL3, OXA1L, OXCT1, OXR1,
P4HB, P4HTM, PA2G4, PABPC4, PACS1, PACSIN1, PACSIN2, PADI1, PADI2, PAFAH1B1, PAGE3, PAK3, PAK4, PALM, PAM, PAM16, PAN3, PAPSS1, PAQR4, PAQR6, PARK7, PARL, PARP1, PARP10, PARP8,
PARVA, PATJ, PAXBP1, PBX1, PBX2, PBXIP1, PCBP1, PCBP2, PCBP4, PCDH10, PCDH11X, PCDH12, PCDH9, PCDHGC4, PCF11, PCM1, PCMT1, PCNP, PCP4, PCSK1N, PCSK2, PDCD10, PDCD4, PDCD6IP, PDCL2,
PDCL3, PDE12, PDE2A, PDE4B, PDE8B, PDGFC, PDHB, PDIA3, PDIA5, PDIA6, PDP1, PDXDC1, PDXK, PDZD4, PDZD9, PEA15, PEBP1, PEF1, PEG10, PEG3, PELP1, PER2, PER3, PFDN2, PFDN4,
PFDN5, PFDN6, PFKFB3, PFKL, PFKM, PFKP, PFN1, PFN2, PGAM1, PGAM4, PGAP2, PGAP4, PGBD2, PGBD5, PGK1, PGM1, PGM2, PGRMC1, PGRMC2, PHACTR1, PHB1, PHB2, PHF1, PHF24, PHF6,
PHLDB2, PHYHIP, PI4KA, PI4KB, PIANP, PICALM, PIGK, PIGO, PIGT, PIH1D1, PIK3C2A, PIK3R1, PILRB, PIN1, PINK1, PIP, PIP4K2A, PIP4K2B, PIP4K2C, PIP5K1C, PITHD1, PITPNA, PITPNB, PITPNM1, PIWIL4,
PJA2, PJVK, PKHD1L1, PKIA, PKIG, PKM, PLA2G2C, PLAAT4, PLAUR, PLCB1, PLCD1, PLCD3, PLCXD1, PLD2, PLD3, PLEC, PLEK2, PLEKHA7, PLEKHB1, PLEKHB2, PLEKHG5, PLEKHG6, PLEKHH2, PLEKHJ1, PLEKHM2,
PLIN3, PLLP, PLOD1, PLOD3, PLP1, PLPP1, PLPP3, PLPP7, PLPPR2, PLPPR4, PLS3, PLTP, PMP2, PMP22, PMPCB, PNISR, PNKD, PNKP, PNMA1, PNMA2, PNMA8A, PNPLA6, PNPO, PNPT1, PNRC1,
PNRC2, POC1B, POFUT3, POGZ, POLD1, POLDIP3, POLE3, POLG, POLR2A, POLR2B, POLR2F, POLR2G, POLR2J, POLR2K, POLR2L, POLR3H, POLR3K, POMP, PON2, POTEF, POU6F2, PP2D1, PPA1, PPA2, PPCS,
PPHLN1, PPIG, PPIH, PPIL3, PPIL4, PPM1A, PPM1G, PPM1K, PPME1, PPP1CB, PPP1CC, PPP1R11, PPP1R13B, PPP1R14A, PPP1R16B, PPP1R3B, PPP1R3C, PPP1R7, PPP2CA, PPP2CB, PPP2R1A, PPP2R2B, PPP2R2C, PPP2R5A, PPP2R5B,
PPP2R5D, PPP3CA, PPP3CB, PPP4R3A, PPP6C, PPP6R1, PPP6R3, PPT1, PPT2, PRAF2, PRAM1, PRCC, PRCP, PRDM15, PRDM2, PRDM4, PRDX1, PRDX2, PRDX3, PRDX5, PRDX6, PRELID1, PREPL, PRICKLE1, PRICKLE2,
PRICKLE4, PRKACA, PRKACB, PRKAG1, PRKAR1A, PRKAR1B, PRKAR2A, PRKAR2B, PRKCB, PRKCI, PRKCSH, PRKG1, PRKRA, PRMT1, PRMT9, PRNP, PRODH, PROSER2, PRPF19, PRPF3, PRPF38A, PRPF6, PRPF8, PRPSAP1, PRR12,
PRR13, PRR14, PRRC2B, PRRC2C, PRRT3, PRRX2, PRSS23, PRSS48, PRSS54, PRTFDC1, PRUNE2, PRXL2B, PSAP, PSD3, PSENEN, PSIP1, PSMA1, PSMA4, PSMA5, PSMA6, PSMB1, PSMB2, PSMB3, PSMB4, PSMB5,
PSMB6, PSMB7, PSMC1, PSMC2, PSMC3, PSMC4, PSMC5, PSMC6, PSMD1, PSMD10, PSMD13, PSMD14, PSMD2, PSMD3, PSMD4, PSMD6, PSMD7, PSMD8, PSME1, PSME2, PSMG1, PSMG2, PSTK, PTAFR, PTCHD3,
PTDSS1, PTGES3, PTGR1, PTK2, PTOV1, PTP4A1, PTP4A2, PTPN11, PTPN13, PTPN18, PTPRA, PTPRK, PTPRN2, PTPRZ1, PTRH2, PTRHD1, PTS, PTTG1IP, PUF60, PUM1, PUM2, PURA, PUS7, PYCR1, PYGO1,
PYM1, QARS, QDPR, QKI, QNG1, QRICH1, QSOX1, R3HCC1, R3HDM1, R3HDM2, R3HDM4, RAB10, RAB11A, RAB11FIP5, RAB13, RAB15, RAB1A, RAB1B, RAB23, RAB2A, RAB2B, RAB31, RAB3A, RAB3GAP1, RAB3GAP2,
RAB3IL1, RAB40B, RAB4BP, RAB5A, RAB5C, RAB6A, RAB6B, RAB6C, RAB7A, RAB8A, RABAC1, RABGAP1, RABGAP1L, RABL3, RABL6, RAC1, RACK1, RAD21, RAD23B, RAD52, RAD9A, RALB, RALBP1, RALGDS, RALYL,
RAMP1, RAN, RANBP6, RANBP9, RANGAP1, RAP1A, RAP1GAP, RAP1GAP2, RAP1GDS1, RAP2A, RAPGEF2, RAPGEF3, RAPGEF5, RARRES2, RASA1, RASAL3, RASEF, RASSF2, RB1CC1, RBBP7, RBBP8NL, RBFOX1, RBFOX2, RBIS, RBL2,
RBM11, RBM14, RBM17, RBM23, RBM25, RBM26, RBM38, RBM39, RBM42, RBM5, RBM8A, RBMS1, RBMX2, RBMXL3, RCAN1, RCAN2, RCBTB1, RCHY1, RCN1, RCN2, RCOR2, RCSD1, RDH11, REC114, REEP1,
REEP2, REEP3, REEP5, REG3G, RELN, REM1, REPIN1, RERE, RERG, RETREG2, RETREG3, RETSAT, REV1, REX1BD, RFK, RFTN1, RFTN2, RFX5, RGCC, RGS18, RGS22, RGS3, RGS4, RGS5, RGS6,
RGS7, RHCE, RHD, RHEB, RHNO1, RHOA, RHOB, RHOC, RHOQ, RHOT1, RIBC1, RICTOR, RIGI, RIMBP2, RIMS1, RIMS3, RING1, RIPOR1, RIPOR3, RMDN3, RNASE1, RNASEH2C, RNASEK-C17orf49, RNF10, RNF103,
RNF11, RNF13, RNF135, RNF167, RNF187, RNF4, RNF44, RNF5, RNF7, RNH1, RNPEPL1, RNPS1, RO60, ROCK1, ROGDI, ROMO1, RPA3, RPAP2, RPF2, RPGR, RPH3A, RPL10, RPL10A, RPL11, RPL14,
RPL15, RPL17-C18orf32, RPL18, RPL18A, RPL19, RPL21, RPL22, RPL23, RPL24, RPL26L1, RPL27, RPL27A, RPL28, RPL30, RPL32, RPL34, RPL35, RPL35A, RPL36A, RPL36AL, RPL37, RPL37A, RPL38, RPL39, RPL4,
RPL41, RPL5, RPL6, RPL8, RPL9, RPLP0, RPLP1, RPLP2, RPP30, RPS10, RPS11, RPS13, RPS14, RPS15, RPS15A, RPS16, RPS17, RPS18, RPS19, RPS19BP1, RPS20, RPS21, RPS23, RPS24, RPS25,
RPS26, RPS27A, RPS27L, RPS28, RPS29, RPS3, RPS3A, RPS4X, RPS5, RPS6, RPS6KA1, RPS7, RPS8, RPS9, RPUSD3, RRAGA, RRP1, RRS1, RSAD1, RSF1, RSL24D1, RSPH1, RSPH10B, RSPH10B2, RSPH4A,
RSPH6A, RSPO2, RSRP1, RTBDN, RTCB, RTKN, RTL6, RTN1, RTN3, RTN4, RTRAF, RUFY3, RUNDC3A, RUSC1, RUSC2, RWDD1, RXRA, S100A1, S100A10, S100A13, S100A5, S100B, SAA1, SACK1A, SACK1B,
SACM1L, SAFB, SAFB2, SAMD10, SAMD11, SAMD9, SANBR, SAP18, SARAF, SARNP, SARS1, SART1, SAT1, SATB1, SATL1, SBF2, SBNO1, SBNO2, SC5D, SCAF1, SCAF11, SCAMP2, SCAMP3, SCAMP5, SCAND3,
SCAP, SCD, SCD5, SCFD1, SCG2, SCG3, SCG5, SCGB1C1, SCLT1, SCN10A, SCN1B, SCN2A, SCN3B, SCNM1, SCNN1A, SCO2, SCOC, SCP2, SCPEP1, SCRG1, SCRN1, SCRN3, SCYL2, SDC4, SDCBP,
SDF4, SDHAF1, SDHAF4, SDHB, SDHC, SDHD, SDR39U1, SEC11A, SEC11C, SEC13, SEC14L1, SEC16B, SEC31A, SEC61B, SEC61G, SEC62, SEC63, SECISBP2L, SEL1L, SELENOF, SELENOK, SELENOT, SELENOW, SEMA3F, SEMA3G,
SEMA4A, SEMA4C, SEPTIN11, SEPTIN2, SEPTIN4, SEPTIN5, SEPTIN7, SEPTIN9, SERBP1, SERF1A, SERF1B, SERHL2, SERINC1, SERINC3, SERP1, SERP2, SERPINB12, SERPINE2, SERPINF1, SERPING1, SERPINI1, SERTAD1, SESN1, SET, SETD3,
SETD5, SETD9, SETDB1, SF1, SF3A1, SF3B1, SF3B2, SF3B3, SF3B6, SFPQ, SFSWAP, SFXN3, SFXN5, SGIP1, SGK1, SGSM2, SGSM3, SH2B2, SH2B3, SH3BGRL, SH3BGRL3, SH3BP5, SH3GL1, SH3GL2, SH3KBP1,
SH3RF2, SHANK2, SHARPIN, SHISA3, SHISA4, SHISA5, SHKBP1, SHOC2, SHTN1, SIK3, SIPA1L1, SIPA1L2, SIRPA, SIRT2, SIRT3, SKA2, SKIC8, SKP1, SLAMF7, SLBP, SLC10A1, SLC10A7, SLC12A5, SLC12A7, SLC15A4,
SLC17A7, SLC17A8, SLC1A3, SLC1A5, SLC22A9, SLC24A4, SLC25A18, SLC25A22, SLC25A3, SLC25A36, SLC25A4, SLC25A44, SLC25A47, SLC25A5, SLC25A51, SLC25A6, SLC26A7, SLC26A9, SLC28A1, SLC2A1, SLC2A3, SLC30A8, SLC30A9, SLC35A2, SLC35E2A,
SLC35E2B, SLC37A3, SLC38A10, SLC38A11, SLC38A2, SLC39A1, SLC39A11, SLC39A13, SLC39A6, SLC3A2, SLC44A3, SLC4A1, SLC4A1AP, SLC50A1, SLC66A2, SLC6A1, SLC6A17, SLC6A8, SLC71A2, SLC7A1, SLC7A5, SLC7A8, SLC8A2, SLC8B1, SLC9A6,
SLCO4C1, SLCO6A1, SLF1, SLIRP, SLIT2, SLITRK5, SLTM, SMAP2, SMARCC2, SMARCD1, SMARCE1, SMDT1, SMG5, SMIM29, SMN1, SMOX, SMPD4, SMS, SMTNL2, SMYD2, SNAP25, SNAP29, SNAP91, SNAPC5, SNAPIN,
SNCA, SNCB, SND1, SNF8, SNHG32, SNN, SNPH, SNRK, SNRNP200, SNRNP25, SNRNP48, SNRNP70, SNRPA, SNRPA1, SNRPB, SNRPB2, SNRPC, SNRPD2, SNRPD3, SNRPF, SNRPG, SNTA1, SNU13, SNW1, SNX10,
SNX17, SNX22, SNX25, SNX27, SNX32, SNX5, SOBP, SOCS3, SOD1, SOD2, SON, SORBS3, SORL1, SOX10, SP8, SPAG17, SPAG7, SPAG9, SPARC, SPARCL1, SPATA16, SPATA18, SPATA20, SPATA31G1, SPATA9,
SPATS2L, SPCS1, SPCS2, SPG11, SPG21, SPG7, SPINT2, SPMIP4, SPMIP5, SPNS1, SPOCK1, SPOCK2, SPOP, SPP1, SPPL2A, SPRED1, SPRYD3, SPTAN1, SPTBN1, SPTBN4, SPTLC3, SQSTM1, SREBF2, SRFBP1, SRGN,
SRI, SRL, SRM, SRP14, SRP19, SRP68, SRP9, SRPK2, SRPK3, SRRM1, SRRM2, SRSF1, SRSF11, SRSF2, SRSF3, SRSF4, SRSF5, SRSF6, SRSF9, SS18L2, SSB, SSR1, SSR2, SSR4, SSRP1,
SST, SSU72, ST13, ST14, ST3GAL4, ST3GAL5, ST8SIA6, STAB2, STAMBP, STARD3NL, STARD7, STAT3, STAU1, STEAP3, STEEP1, STIP1, STK26, STK32B, STK39, STK40, STMN2, STMN4, STOM, STOX1, STRAP,
STUM, STX10, STX12, STX19, STX1A, STX8, STXBP1, SUB1, SUCLA2, SUCLG1, SUCO, SUDS3, SUGCT, SUGP2, SUGT1, SULT1C3, SULT4A1, SUMF2, SUMO1, SUMO3, SUMO4, SUN2, SUPT16H, SUPT5H, SUPV3L1,
SURF1, SUSD1, SUZ12, SV2A, SV2B, SYBU, SYCN, SYCP3, SYF2, SYN1, SYNE2, SYNGR1, SYNGR3, SYNJ1, SYNPO, SYP, SYT1, SYT11, SYT13, SYT14, SYT4, SYVN1, SZRD1, TAB2, TACC1,
TAF15, TAF6, TAF7, TAF9, TAFA4, TAGLN, TAGLN3, TALDO1, TAMALIN, TANK, TAOK1, TAP1, TARBP1, TARS3, TATDN1, TATDN2, TAX1BP1, TBC1D10A, TBC1D14, TBC1D2, TBC1D22B, TBC1D4, TBC1D5, TBC1D8B, TBC1D9B,
TBCA, TBCB, TBK1, TBKBP1, TBL1XR1, TCEA1, TCEA2, TCEAL1, TCEAL2, TCEAL3, TCEAL4, TCEAL5, TCEAL7, TCEAL9, TCEANC2, TCF20, TCF25, TCF4, TCF7L1, TCP1, TDRD9, TEAD3, TECPR1, TECR, TECRL,
TENT4A, TEPSIN, TERF2, TERF2IP, TERT, TESPA1, TET2, TET3, TEX2, TEX261, TEX35, TF, TFAP4, TFDP2, TFE3, TFPT, TFRC, TGM7, TGOLN2, THAP4, THOC2, THOC7, THY1, TIAM1, TIGD4,
TIGD5, TIGD7, TIMM13, TIMM17A, TIMM17B, TIMM21, TIMM22, TIMM23B, TIMM8B, TIMM9, TIMMDC1, TIMP3, TINF2, TIPE3, TIRAP, TJP1, TKT, TLCD3B, TLE5, TLK1, TLK2, TLN1, TLN2, TM2D3, TM6SF2,
TM9SF2, TM9SF3, TM9SF4, TMA7, TMBIM6, TMED10, TMED2, TMED9, TMEM109, TMEM117, TMEM126B, TMEM128, TMEM130, TMEM134, TMEM147, TMEM14A, TMEM14B, TMEM150A, TMEM151B, TMEM163, TMEM165, TMEM176A, TMEM178A, TMEM18, TMEM183A,
TMEM184B, TMEM196, TMEM203, TMEM214, TMEM222, TMEM230, TMEM243, TMEM25, TMEM254, TMEM263, TMEM44, TMEM47, TMEM50B, TMEM53, TMEM54, TMEM59, TMEM59L, TMEM63B, TMEM68, TMEM70, TMEM92, TMEM9B, TMIE, TMPRSS11A, TMPRSS15,
TMSB10, TMSB4X, TMSB4Y, TMT1A, TMTC1, TMTC3, TMUB1, TMX2, TMX3, TMX4, TNFRSF10B, TNFRSF21, TNFSF12, TNIK, TNK2, TNKS, TNPO1, TNPO2, TNPO3, TNRC6A, TNRC6B, TNS3, TOLLIP, TOMM20, TOMM40,
TOMM7, TOMM70, TOP1, TOR1AIP2, TP53I11, TPD52, TPD52L1, TPI1, TPMT, TPP1, TPPP, TPRN, TPT1, TRA2B, TRAK2, TRAPPC14, TRAPPC2L, TRAPPC3, TRIAP1, TRIM13, TRIM2, TRIM28, TRIM33, TRIM37, TRIM44,
TRIM51, TRIM63, TRIM7, TRIM8, TRIM9, TRIP12, TRIP6, TRIR, TRMT61A, TRPT1, TRPV6, TRUB1, TSC1, TSC2, TSC22D1, TSC22D3, TSC22D4, TSEN15, TSG101, TSLIG3A, TSN, TSPAN13, TSPAN3, TSPAN5, TSPAN7,
TSPOAP1, TSPYL1, TSPYL2, TSPYL4, TSPYL5, TTBK1, TTC1, TTC14, TTC19, TTC23, TTC3, TTN, TTYH1, TTYH2, TUBA1A, TUBA4A, TUBB, TUBB4A, TUFM, TUSC2, TUT1, TWF2, TXN, TXN2, TXNDC11,
TXNDC17, TXNIP, TXNL1, TXNL4A, TXNRD1, TXNRD2, TYRO3, TYW5, U2AF1, UBA1, UBA2, UBA52, UBAP1, UBAP2, UBAP2L, UBB, UBC, UBE2A, UBE2B, UBE2C, UBE2D2, UBE2D3, UBE2E1, UBE2E2, UBE2E3,
UBE2F, UBE2L3, UBE2L6, UBE2M, UBE2N, UBE2O, UBE2Q1, UBE2Q2, UBE2V1, UBE2V2, UBE2Z, UBE3D, UBE4A, UBL3, UBL4A, UBL5, UBN1, UBQLN1, UBQLN2, UBR1, UBR3, UBXN11, UBXN6, UCHL1, UCMA,
UFC1, UFD1, UFM1, UGP2, UHMK1, ULK4, UNC119, UNC13A, UNC13C, UNC45A, UNC50, UNC80, UPF3A, UPK3B, UQCR10, UQCR11, UQCRB, UQCRC1, UQCRC2, UQCRFS1, UQCRH, UQCRQ, URM1, UROD, UROS,
USB1, USO1, USP11, USP14, USP22, USP33, USP4, USP47, USP48, USP5, USP7, USP9X, USPL1, UTP23, VAMP1, VAMP2, VAMP3, VAMP4, VBP1, VCP, VDAC1, VDAC2, VDAC3, VGF, VIM,
VIRMA, VKORC1, VMP1, VOPP1, VPS26A, VPS26B, VPS28, VPS36, VPS37C, VPS39, VPS4A, VPS51, VPS52, VPS72, VSNL1, VTI1A, VTI1B, WAC, WARS1, WASF1, WASF2, WASF3, WASHC2A, WBP2, WDR17,
WDR26, WDR45, WDR45B, WDR47, WDR55, WDR6, WDR7, WDR82, WDR83, WDR83OS, WIF1, WIPF2, WIPI2, WNK1, WNK2, WNK4, WNT10B, WNT3A, WSB1, WSB2, WWC1, WWP1, XAGE2, XKR8, XPC,
XPNPEP1, XPNPEP3, XPO1, XPO5, XPO6, XPO7, XRCC1, XRCC5, XRCC6, YARS1, YBX1, YEATS2, YEATS4, YIPF2, YJU2B, YLPM1, YME1L1, YPEL1, YPEL5, YS003, YTHDC1, YTHDF1, YWHAB, YWHAE, YWHAH,
YWHAQ, YWHAZ, YY1, YY1AP1, ZBED1, ZBED10P, ZBTB16, ZBTB18, ZBTB20, ZBTB4, ZBTB44, ZBTB9, ZC3H11A, ZC3H15, ZC3H6, ZC3H7A, ZCCHC24, ZCCHC9, ZCRB1, ZDBF2, ZDHHC11, ZDHHC12, ZDHHC19, ZDHHC5, ZDHHC6,
ZDHHC7, ZDHHC8, ZFAND2B, ZFAND3, ZFAND4, ZFAND5, ZFC3H1, ZFP36, ZFP69, ZFR, ZFYVE16, ZGRF1, ZIC2, ZIM3, ZMAT2, ZMIZ1, ZMIZ2, ZMYM3, ZMYND11, ZMYND8, ZNF146, ZNF181, ZNF205, ZNF207, ZNF212,
ZNF230, ZNF236, ZNF28, ZNF284, ZNF30, ZNF300, ZNF32, ZNF326, ZNF331, ZNF354C, ZNF365, ZNF384, ZNF385A, ZNF385B, ZNF419, ZNF428, ZNF444, ZNF462, ZNF485, ZNF511, ZNF521, ZNF526, ZNF546, ZNF554, ZNF562,
ZNF563, ZNF565, ZNF574, ZNF579, ZNF581, ZNF585A, ZNF594, ZNF605, ZNF607, ZNF624, ZNF629, ZNF641, ZNF669, ZNF670, ZNF678, ZNF680, ZNF687, ZNF692, ZNF704, ZNF706, ZNF721, ZNF75A, ZNF75D, ZNF76, ZNF768,
ZNF786, ZNF791, ZNF813, ZNF816, ZNF823, ZNF83, ZNF91, ZNG1F, ZNRF2, ZNRF4, ZRANB2, ZSCAN18, ZSCAN22, ZSCAN29, ZSWIM5, ZUP1, ZYX
